Organism: Xenopus laevis
Source: Alliance of Genome Resources disease annotations
Evidence codes: IEA electronic annotation

Associated genes (2):
- znf335.L (zinc finger protein 335 L homeolog): implicated via orthology, IEA based on ZNF335 (Hsa)
- znf335.S (zinc finger protein 335 S homeolog): implicated via orthology, IEA based on ZNF335 (Hsa)

Disease: primary autosomal recessive microcephaly 10
A primary autosomal recessive microcephaly that has material basis in homozygous or compound heterozygous mutation in the ZNF335 gene on chromosome 20q13.
Identifier: DOID:0070294
Synonyms: MCPH10; MICROCEPHALIC PRIMORDIAL DWARFISM DUE TO ZNF335 DEFICIENCY; ZNF335-RELATED CONDITION
Parent terms: is a autosomal recessive primary microcephaly
